# Peripheral_blood

Organism: Homo sapiens
Source: Enrichr library Jensen TISSUES
Set type: genes or proteins expressed in a tissue or cell type
Resource: http://tissues.jensenlab.org/

Genes (96):
PSD4, PMP22, APC, HLA-E, ZNF75A, TSPAN7, KIF26B, AP3M1, MS4A7, IDO1, HLA-B, TBXAS1, CYP11B1, IL18, LMAN1, B2M, IL16, FCGR3B, RNF103, CYB561, VNN2, IL4R, PAM16, HLA-DRB1, VTCN1,
PSG9, GEM, EEF2, SLC2A2, XCL1, RASGRP1, CD8B, CCKBR, HLA-DPB1, TSC1, PPM1M, TNIP1, PHF23, GPNMB, SIGLEC9, NTRK1, PRRC1, BCL2L11, VAMP2, SDHC, ANPEP, TOR1AIP1, CYP21A2, RUNX1, VDR,
TOP1, PTGS2, CXCL13, APAF1, NUSAP1, CCL22, DPP4, MR1, RAP1GDS1, CES1, TAGLN, RASA3, CSF2, ARRB1, MED30, IL5RA, NUP98, GATA1, SEMA7A, ACKR1, SPRR3, CD200R1L, DLST, CLEC4D, ACTR3B,
FCRL1, NCR3, TNFRSF17, BTLA, LECT2, CBX2, SMARCD1, LRP8, PRPF19, TNFSF11, NR4A3, DDB1, MAPK14, IL31, CYBB, RCAN3, NFKBIZ, ELOC, CD44, CEP85L, ACADVL
